Pathway: Magnesium Salicylate Action Pathway
Species: Mus musculus
Database: PathWhiz, Enrichment Map gene sets
Identifier: PW000675
Note: members projected from human orthologs

Genes (28):
- Ptges (prostaglandin E synthase)
- Ptgs2 (prostaglandin-endoperoxide synthase 2)
- Cyp4a32 (cytochrome P450, family 4, subfamily a, polypeptide 32)
- Alox5 (arachidonate 5-lipoxygenase)
- Cbr1 (carbonyl reductase 1)
- Cyp4f15 (cytochrome P450, family 4, subfamily f, polypeptide 15)
- Tbxas1 (thromboxane A synthase 1, platelet)
- Cyp2e1 (cytochrome P450, family 2, subfamily e, polypeptide 1)
- Ltc4s (leukotriene C4 synthase)
- Lta4h (leukotriene A4 hydrolase)
- Alox12b (arachidonate 12-lipoxygenase, 12R type)
- Prxl2b (peroxiredoxin like 2B)
- Ptgis (prostaglandin I2 (prostacyclin) synthase)
- Cyp2c65 (cytochrome P450, family 2, subfamily c, polypeptide 65)
- Ptgs1 (prostaglandin-endoperoxide synthase 1)
- Ephx2 (epoxide hydrolase 2, cytoplasmic)
- Cyp2b10 (cytochrome P450, family 2, subfamily b, polypeptide 10)
- Cyp2u1 (cytochrome P450, family 2, subfamily u, polypeptide 1)
- Ptgds (prostaglandin D2 synthase (brain))
- Alox12 (arachidonate 12-lipoxygenase)
- Alox15 (arachidonate 15-lipoxygenase)
- Cyp4f17 (cytochrome P450, family 4, subfamily f, polypeptide 17)
- Cyp2j6 (cytochrome P450, family 2, subfamily j, polypeptide 6)
- Cyp4f18 (cytochrome P450, family 4, subfamily f, polypeptide 18)
- Alox8 (arachidonate 8-lipoxygenase)
- Gpx1 (glutathione peroxidase 1)
- Ggt1 (gamma-glutamyltransferase 1)
- Akr1c18 (aldo-keto reductase family 1, member C18)
